Transcription factor: DMRT2 (doublesex and mab-3 related transcription factor 2)
Species: Homo sapiens
Database: ChEA3 tissue library, adipose
Content: genes co-expressed with the factor in samples of this tissue

Co-expressed genes (300):
ALDH2, MAOB, ACSS3, TMEM132C, MYOM1, THRB, ACVR1C, C1orf115, GRK3, MYO16, GNAI1, PLAAT3, NIPSNAP3B, NAALAD2, DAPK2, CRY2, TTPA, NMNAT3, RGS22, PFKFB3, ASPNAT, ORMDL3, KCNIP2, MEOX2, CCDC170,
ZNF662, TRARG1, GLYAT, HLF, GPC3, EZH1, ESR1, RNF144A, WNT11, GNAL, PER3, GSDMB, PKD1L2, GABRE, ECHDC2, AP000445.1, SLC19A3, MT-CO1, CYP2T1P, FRMD1, MOB3B, PHKA2, S100B, RRAGD, UBE2D4,
JHY, MT-CYB, SRSF4, GLCCI1, CA4, MT-ND2, SORBS1, IRX6, XPA, EMCN, PPP3R1, AQP7, TMEM37, MT-ATP6, ECSCR, MTARC1, GYG2, CACHD1, STAT5B, ERBB4, CBX7, CAT, DMTN, NOVA1, RCOR3,
HOOK2, MT-ND4, ACADL, KLF8, NDRG2, ESAM, PTGER3, CYCSP10, ADCY6, NTRK2, HOXB3, ECRG4, MAOA, EPHX2, FGF12, SHE, MYZAP, STOX1, LVRN, TRPV1, ECM2, FBXO27, PARM1, TSPAN15, VSIG10,
PHF10, EFNA1, POLI, GOLGA8N, MT-ND3, PPP1R3E, PTGES3P2, AIF1L, SNX1, ZNF204P, PIK3CB, MT-ND1, MAN2A2, RPL32P3, PPP1R1A, EIF4E3, GPIHBP1, SOX7, RBP7, FP325317.1, GKAP1, PJA1, CD300LG, ARHGEF6, DUSP22,
CXCL14, SUN1, DDHD2, EPB41L4B, MARK1, PLIN1, GHR, DHRS12, LTB4R, FAM13A, PCDH12, EPB41L2, BCL2, CDH5, CCM2L, PRKAR2B, ITM2A, CLEC14A, ICAM2, DIPK2B, ARHGEF7, POU2AF3, FAXDC2, RAMP2, ESYT1,
LDB2, BCL2L2, RBM17, RASSF10, SIK2, AIFM2, HSPA12B, EMC3-AS1, CIDEA, KLHL3, GOLGA8J, PALMD, CD34, SLC29A1, ENPEP, RBPMS, FOXO4, MYCT1, CRHBP, ABCD4, ZNF577, FBXW4, KMT5B, TNFSF10, RNF130,
GSE1, CPNE2, MAGI1, ADHFE1, CALB2, VAMP2, MT-CO3, LMO2, PCDHA13, GPRC5B, SNN, GNG7, HOXA4, DMRT3, SLC25A16, SV2B, MMRN2, OLFML1, EBF3, PYGL, JAM2, ARHGEF26, MCAM, PFKFB1, BHLHE41,
ANKRD46, LPAR6, MYOC, ANOS1, CPNE4, CARD8, DYNC2I1, FAM184A, MYLIP, TEF, CDKN1B, PRELP, DPY19L2, TMEM50B, ALPK3, CYYR1, CEP68, DCAF5, NR1D2, BCL6B, TRIM45, SLC25A27, ACKR3, GPR146, AC013461.1,
UPF3A, OSBPL1A, MTHFD1, KDR, APBB2, PHLPP1, MTARC2, MBD2, OR51E1, KLF11, ITGB1BP1, VTI1B, KL, CNRIP1, BHMT2, DSG2, ANKRD29, PTGR3, VEGFB, POGZ, PTPN21, ZMAT1, CADM2, TPPP, ASPA,
HECTD3, SLC7A6OS, DHFR, C22orf39, RNF180, ROBO4, OXCT1, MTURN, HIRIP3, TNN, IDNK, PROSER1, ZBED10P, SLC60A1, GATAD1, ZNF704, C8orf34, ITSN1, PIK3C2B, ITPRIPL1, SCN4B, NPY5R, AR, PDE11A, CCNDBP1,
PCOLCE2, ERG, ADGRF5, PREX2, HEY1, CERT1, CPED1, RAI2, YTHDC1, BTNL9, FOXJ3, MT-ND6, PROKR1, STX7, MEOX1, OGA, FREM1, GIMAP6, PHLDB2, CTD-2521M24.13, FLI1, TMEM200B, MASP2, RASSF3, AMY2B
